Organism: Homo sapiens
Source: Harmonizome dataset HPO Gene-Disease Associations
Set type: phenotype
Association: gene-phenotype associations by mapping disease genes to disease phenotypes
Measurement: association by data aggregation

Genes (21):
ATN1, BAZ1B, BUB1, BUB1B, BUB3, CEP57, CLIP2, DHCR7, ELN, FGFR3, GPC6, GTF2I, GTF2IRD1, HDAC8, LIMK1, NIPBL, RAD21, RFC2, SMC1A, SMC3, TBL2

Set: increased nuchal translucency
The presence of an abnormally large hypoechoic space in the posterior fetal neck (usually detected on prenatal ultrasound examination). (Human Phenotype Ontology, HP_0010880)
Link: http://compbio.charite.de/hpoweb/showterm?id=HP:0010880
